Organism: Homo sapiens
Source: Harmonizome
Disease- or phenotype-causing gene mutations for heritable human diseases or phenotypes curated from biomedical publications

question mark ears, isolated: EDN1
deafness, neurosensory, without vestibular involvement, autosomal dominant: ESPN
oi type iii: COL1A1
ehlers-danlos syndrome, type iii: COL3A1
neuropathy, hereditary sensory, type id: ATL1
fanconi renotubular syndrome 4, with maturity-onset diabetes of the young: HNF4A
pulmonary hypertension, primary, fenfluramine or dexfenfluramine-associated: BMPR2
[glycerol quantitative trait locus]: AQP7
mental retardation, stereotypic movements, epilepsy, and/or cerebral malformations: MEF2C
[body mass index qtl1]: BMIQ1
congenital heart defects, nonsyndromic, 2: TAB2
peroxisome biogenesis disorder 10a (zellweger): PEX3
diabetes mellitus, insulin-dependent, 2: INS
maturity-onset diabetes of the young, type vii: KLF11
{malignant hyperthermia susceptibility 3}: MHS3
combined c6/c7 deficiency: C6
{diabetes mellitus, insulin-dependent, 11}: IDDM11
mental retardation, autosomal recessive, 8: MRT8
obesity, autosomal dominant: MC4R
leukemia, transient, of down syndrome: TAM
mitochondrial complex v (atp synthase) deficiency, nuclear type 2: TMEM70
  A mitochondrial metabolism disease that has material basis in mutation in the TMEM70 gene on chromosome 8q21. (Human Disease Ontology, DOID_0060331)
mental retardation, x-linked, syndromic 13: MECP2
migraine, familial basilar: ATP1A2
dyserythropoietic anemia, congenital, type iii: KIF23
spinal muscular atrophy-4: SMN1
thyroid dyshormonogenesis 2a: TPO
{melanoma, cutaneous malignant, 1}: CMM
?mitochondrial complex iii deficiency, nuclear type 2: TTC19
ciliary dyskinesia, primary, 12: RSPH9
pancreatic agenesis 1: PDX1

Collection: OMIM Gene-Disease Associations
